# DEFERASIROX

Organism: Homo sapiens
Source: DGIdb

Targets (8):
- ABCC2 (ATP binding cassette subfamily C member 2): PharmGKB
- AR (androgen receptor): DTC
- CYP24A1 (cytochrome P450 family 24 subfamily A member 1): PharmGKB
- CYP27B1 (cytochrome P450 family 27 subfamily B member 1): PharmGKB
- GC (GC vitamin D binding protein): PharmGKB
- GTF2E1 (general transcription factor IIE subunit 1): TTD
- UGT1A3 (UDP glucuronosyltransferase family 1 member A3): PharmGKB
- VDR (vitamin D receptor): PharmGKB
